Gene set: VIP+ HS3ST3A1+ Layer 3-5 GABAergic Neuron CL0000617
Species: Homo sapiens
Database: Enrichr library Azimuth Cell Types 2021
Set type: marker genes of a cell type
Resource: https://azimuth.hubmapconsortium.org/

Genes (10):
- VIP (vasoactive intestinal peptide)
- UNC13C (unc-13 homolog C)
- HS3ST3A1 (heparan sulfate-glucosamine 3-sulfotransferase 3A1)
- PTHLH (parathyroid hormone like hormone)
- CDH13 (cadherin 13)
- CHRNA2 (cholinergic receptor nicotinic alpha 2 subunit)
- THSD7B (thrombospondin type 1 domain containing 7B)
- GRM8 (glutamate metabotropic receptor 8)
- IQGAP2 (IQ motif containing GTPase activating protein 2)
- SLC22A3 (solute carrier family 22 member 3)
